Gene set: paf1
Species: Homo sapiens
Database: Harmonizome dataset GeneRIF Biological Term Annotations
Description: Paf1, RNA polymerase II associated factor, homolog (S. cerevisiae). This gene encodes a subunit of the polymerase associated factor (PAF1) complex. The PAF1 complex interacts with RNA polymerase II and plays a role in transcription elongation as well as histone modifications including ubiquitylation and methylation. Alternatively spliced transcript variants encoding multiple isoforms have been observed for this gene. [provided by RefSeq, Feb 2012] (NCBI Entrez Gene Database, 54623)
Set type: biological term
Association: gene-biological term associations from literature-supported statements describing functions of genes
Measurement: association by literature curation

Genes (10):
- PAF1 (PAF1 component of Paf1/RNA polymerase II complex)
- H1-2 (H1.2 linker histone, cluster member)
- TCEA1 (transcription elongation factor A1)
- SUPT5H (SPT5 homolog, DSIF elongation factor subunit)
- KMT2A (lysine methyltransferase 2A)
- SUPT4H1 (SPT4 homolog, DSIF elongation factor subunit)
- AICDA (activation induced cytidine deaminase)
- CTR9 (CTR9 component of Paf1/RNA polymerase II complex)
- CDC73 (cell division cycle 73)
- RNF20 (ring finger protein 20)
